Organism: Homo sapiens
Source: Harmonizome dataset GeneRIF Biological Term Annotations
Set type: biological term
Association: gene-biological term associations from literature-supported statements describing functions of genes
Measurement: association by literature curation

Genes (396):
AADAT AASDH ABCB1 ABL1 ACADVL ACSS2 ACTA1 ACTC1 ADAM10 ADHFE1 ADIPOQ ADM ADORA2B ADRB2 AGER AIF1L AIFM2 AKAP13 AKT1 ALB ALPI ANTXR1 ANTXR2 ANXA2 APOE
APP AQP4 ARTN ATG16L1 ATP6V0C ATP7B BCL2 BIRC5 BMP2 BPI BPIFA1 C1QA C1QB C3 C4BPA C5 C5AR1 C8A C8B C8G CALCA CAMP CARD9 CARS1 CASP1
CBLB CCL2 CCL5 CCR10 CCR9 CD14 CD163 CD1B CD1D CD209 CD27 CD276 CD2AP CD46 CD55 CD59 CD6 CD63 CD69 CD81 CDC42 CDX2 CEACAM1 CEACAM3 CEACAM5
CEACAM6 CERT1 CFH CFTR CHI3L1 CIAO2A CLDN2 CLEC7A COL1A1 COL5A1 COL6A1 CPB2 CR1 CR2 CRLS1 CRP CSF2 CTNNB1 CXCL16 CXCL5 CXCL8 CXCR1 CXCR2 CYLD CYP1A1
CYP2J2 CYP3A5 CYTH1 DARS2 DCLRE1C DEFA1 DEFA1B DEFA3 DEFA5 DEFA6 DEFB103B DEFB4A DMBT1 DNAJA1 EDN1 EGFR ELANE ELN ENTPD1 ENTPD3 ETF1 F2RL1 FAIM2 FAS FASLG
FCAR FCGR1A FCGR3B FCN1 FCN2 FERMT3 FFAR2 FGF2 FLG FLT1 FN1 FOXO3 FOXP3 FPR1 FURIN FXYD3 G6PD GABARAPL2 GAPDH GBP1 GBP2 GCHFR GCK GGT1 GJB2
GLCCI1 GNLY GP2 GRB14 GRK2 GRN GSAP GSN GTPBP3 HBEGF HGF HIF1A HLA-B HMGB1 HMOX1 HP HSD11B1 HSPA1A HSPD1 HTT ICAM1 IFNA1 IFNB1 IFNG IGH
IL10 IL12A IL12RB1 IL13 IL16 IL17A IL18 IL1A IL1B IL1R1 IL1RN IL22 IL32 IL33 IL4 IL6 IL6R INS IQGAP1 IRAK1 IRAK4 IRF3 ITGA5 ITGA6 ITGAM
ITGAV ITGB1 ITGB4 ITLN1 KCNJ2 KCNMA1 KLF2 KLF4 KMO KRT4 KRT6A LAMC2 LAMP1 LAMP2 LARS1 LBP LCK LCN2 LDHA LEP LETMD1 LGALS9 LTF LY96 MAL
MAPK1 MAPK14 MAPK3 MAPK8 MARCO MASP2 MAVS MBL2 MBP MCAM MCL1 MIF MIR132 MIR146A MIR155 MIR212 MIR92B MMACHC MMADHC MMP2 MMP8 MMP9 MOCS3 MPO MS4A1
MTHFR MUC1 MUC16 MUC4 MUC7 MYD88 MYOC MYOD1 NAIP NCAM1 NEDD8 NEU1 NFKB1 NHERF2 NKRF NKX3-1 NLRC4 NLRP10 NLRP12 NLRP3 NLRP7 NOD1 NOD2 NOX5 NR2C2
NUCLEOLIN OCRL OSM PAH PDCD4 PGLYRP2 PI3 PIK3CA PIK3CG PLA2G2A PLA2G4A PLG PNPT1 POLK PON1 PON2 PPBP PRAG1 PRKACA PRKCA PRKCD PRTN3 PTGS2 PTK2 PTPN22
PUS1 PYCARD QTRT1 RAB14 RAPGEF3 RARRES2 RBCK1 RBPJ REG3A RELA RGN RHEB RHOA RIPK1 RIPK2 RNASEL RNF5 ROCK1 ROCK2 RPLP2 RTN3 RUVBL1 S100A12 S100A7 S100A8
S100A9 S100B SAA1 SACS SERPINA1 SERPINF2 SFTPA1 SFTPD SIGLEC14 SIGLEC5 SIGLEC9 SLC29A1 SLC37A4 SLC41A1 SLC5A8 SLC7A5 SNCA SOCS1 SOCS3 SOD1 SOD2 SOD3 STAT1 STAT3 STXBP2
TAB2 TAB3 TACR1 TAP1 TAP2 TCL1A TF TFPI TGFB1 THBS1 TIMP1 TIMP2 TLR1 TLR10 TLR2 TLR3 TLR4 TLR5 TLR6 TLR7 TLR8 TLR9 TMBIM4 TNF TNFRSF1A
TNNI3 TOP2A TP53 TRD TREM1 TREM2 TRG TRMT61B TYMP UBE2L3 UBE2N UCP2 USP15 VAV2 VDAC1 VEGFA VKORC1 VTN VWF WARS1 XRCC6

Gene list: bacterial
